# inositol phosphate catabolic process

Organism: Candida albicans SC5314
Source: Gene Ontology annotations
Aspect: biological process
Evidence codes: IEA electronic annotation

The chemical reactions and pathways resulting in the breakdown of an inositol phosphate, 1,2,3,4,5,6-cyclohexanehexol, with one or more phosphate groups attached.

Genes annotated directly (1):
- CAALFM_C502220CA (polyphosphatase): acts upstream of or within, IEA

Identifier: GO:0071545
Synonyms: inositol phosphate breakdown; inositol phosphate catabolism; inositol phosphate degradation
Parent terms: is a inositol phosphate metabolic process; is a polyol catabolic process; is a organophosphate catabolic process
